3-deoxy-manno-octulosonate cytidylyltransferase activity
Pseudomonas aeruginosa PAO1, Gene Ontology annotations

Catalysis of the reaction: CTP + 3-deoxy-D-manno-octulosonate = diphosphate + CMP-3-deoxy-D-manno-octulosonate.

Identifier: GO:0008690
Synonyms: CTP:3-deoxy-manno-octulosonate cytidylyltransferase activity
Parent terms: is a cytidylyltransferase activity
Aspect: molecular function
Evidence codes: IBA biological aspect of ancestor; IEA electronic annotation

Genes annotated directly (1):
- kdsB (3-deoxy-manno-octulosonate cytidylyltransferase): enables, IEA; IBA
